Centruroides ornatus: curated Gene Ontology annotations
Source: UniProt-GOA
Evidence codes: EXP inferred from experiment; IDA direct assay

venom-mediated inhibition of voltage-gated sodium channel activity (biological process, GO:0044493)
- C0HLF4 (Beta-mammal toxin Co3): involved in, IDA in interaction with taxon 10090 PMID:31734253
- C0HLF2 (Beta-mammal toxin Co1): involved in, IDA in interaction with taxon 10090 PMID:31734253
- C0HLF3 (Beta-mammal toxin Co2): involved in, IDA in interaction with taxon 10090 PMID:31734253

sodium channel inhibitor activity (molecular function, GO:0019871)
- C0HLF4: enables, IDA PMID:31734253
- C0HLF2: enables, IDA PMID:31734253
- C0HLF3: enables, IDA PMID:31734253

toxin activity (molecular function, GO:0090729)
- C0HLF4: enables, IDA PMID:31734253
- C0HLF2: enables, IDA PMID:31734253
- C0HLF3: enables, IDA PMID:31734253

extracellular region (cellular component, GO:0005576)
- C0HLF4: located in, IDA PMID:31734253
- C0HLF2: located in, IDA PMID:31734253
- C0HLF8 (Toxin Co52): located in, EXP PMID:31734253
- C0HLF3: located in, IDA PMID:31734253
